Organism: Homo sapiens
Source: miEAA, miRTarBase mature

microRNAs (4):
hsa-miR-943, hsa-miR-192-5p, hsa-miR-155-5p, hsa-miR-215-5p

microRNA set: RAD1
